GO term: positive regulation of CD8-positive, alpha-beta T cell activation
Species: Macaca mulatta
Database: Gene Ontology annotations
Description: Any process that activates or increases the frequency, rate or extent of CD8-positive, alpha-beta T cell activation.
Identifier: GO:2001187
Parent terms: is a positive regulation of alpha-beta T cell activation; is a regulation of CD8-positive, alpha-beta T cell activation
Regulates: positively regulates CD8-positive, alpha-beta T cell activation
Child terms with annotated genes: positive regulation of CD8-positive, alpha-beta T cell differentiation (3); positive regulation of CD8-positive, alpha-beta T cell proliferation (2)
Aspect: biological process
Evidence codes: IEA electronic annotation

Genes annotated directly (1):
- MAMU-E (major histocompatibility complex, class I, E): involved in, IEA

Further genes annotated to more specific terms (4):
PTPN22 NCKAP1L CBFB RUNX3
